Compound: GNF-PF-3427
Species: Homo sapiens
Database: DSigDB
Evidence: ChEMBL activity

Targets (3):
- KCNH2 (potassium voltage-gated channel subfamily H member 2): Inhibition 75.0 %
- BLM (BLM RecQ like helicase): Potency 19952.6 nM; Potency 32385.7 nM
- RECQL (RecQ like helicase): Potency 11220.2 nM; Potency 12589.3 nM
